ZFP30 (ZFP30 zinc finger protein)
Homo sapiens, ChEA3 tissue library, other lower GI

Content: genes co-expressed with the factor in samples of this tissue

Co-expressed genes (300):
SCAF11, G2E3, SP4, REST, NAA16, AEBP2, BCLAF1, SMARCAD1, CENPI, ACVR2B, U2SURP, SUV39H2, KLHL28, ZNF354C, APPBP2, ZNF780B, RBAK, SENP6, MTBP, CARF, PTBP2, ZNF197, MYEF2, CEP85L, ZMYM1,
ALG10B, SLC39A10, CNOT7, TRIM23, MRE11, MTX3, CHML, ZNF260, HECTD2, HAUS6, MIS18BP1, ZNF680, PHIP, RBM26, ZNF510, ZGRF1, PRPF40A, GEN1, FIGNL1, ZNF721, SLC25A40, CASD1, CCNT1, ZNF529, EFCAB7,
UBA6, ZBTB41, C18orf54, IFT80, ZNF732, PTAR1, MRPL42, TMTC3, DCAF16, HFM1, RDX, PRKAA2, THOC1, ZNF678, RUFY2, FBXO5, ZBED8, XPO1, ZFYVE16, TMEM33, B3GALNT1, TAS2R20, ZNF92, ZNF107, MIB1,
GPR137C, TRIM33, AC008914.1, FUBP1, GPR180, ZNF184, CACUL1, PTPN4, NSD3, CTDSPL2, ARL6, PHF6, INTS2, ZDHHC17, ZFP1, ZNF615, ZBTB44, CPSF6, KLHL7, PPIP5K2, EPM2AIP1, SOCS4, RP11-255H23.2, ZNF148, DNA2,
ELMOD2, KIF20B, USP1, USP37, GXYLT1, TOGARAM1, DNAJB14, ZNF141, FRS2, RP11-64D22.1, ETAA1, SMAD5, LIN9, RFX3, PPAT, OXR1, TCERG1, SMC5, MANEA, ZNF709, TIA1, CCNC, SFPQ, KTN1, ZNF100,
ZNF624, SMIM13, CHIC1, PAPOLG, GTF2A1, ZNF117, ZNF644, ZNF136, GNPDA2, ZNF37BP, RFTN2, ZNF736, ESCO1, SLC25A36, STAM2, BAG4, ASF1A, HLTF, POT1, NEDD1, ZNF493, GPALPP1, SRSF10, DNM1L, APPL1,
OTUD6B, ZNF84, ICE2, POLI, MIER1, RNGTT, IPO11, WDR36, ZNF24, STIL, SCAI, ZNF595, DCAF17, DCP2, ZNF300, TMEM170B, CCNT2, TMEM106B, ERGIC2, ZNF441, WEE1, MYNN, ORC2, TTK, TAS2R14,
PLK4, FPGT, ZNF730, ATRX, TASOR, FXR1, TIGD7, ERI1, ZBTB33, DZIP3, TRNT1, GPRASP3, ARPP19, SAMTOR, DCUN1D1, ZNF614, TRIM13, LNPEP, RBBP4, SREK1, NHLRC2, TMEM168, WDHD1, G3BP1, EML5,
GPBP1, PHC3, TRUB1, CUL5, SMC6, EIF4E, OSBPL8, GTPBP10, ZNF770, DPY19L4, PCNX4, FGFR1OP2, SEPTIN14, AMMECR1, FANCB, SLC22A16, RBL1, FNBP1L, MATR3, UFL1, LTN1, ZNF594, GRIP1, DCUN1D4, SMARCA5,
ZNF326, ZNF627, ZNF772, NUDT21, BRIP1, GABPA, GTF2H2C_2, TFAM, RP11-210N13.1, ZNF711, COMMD2, GMPS, GULP1, CEP290, PIK3C2A, DDX6, PDIK1L, PSIP1, N4BP2L2, HCFC2, RP11-366M4.11, DNTTIP2, FAM76B, ATF2, ZNF146,
MCM8, DSCC1, CLHC1, EEF1AKMT2, ZMYM5, MPHOSPH9, MTERF3, FEZ2, YOD1, ANGEL2, FBXO11, RBBP9, GLMN, YIPF6, RC3H1, MBTD1, CCDC14, PURB, STYX, CEP135, CARNMT1, SMAD4, PABPC4L, USP33, PUS7L,
TUBE1, ZNF43, IMPACT, RIF1, ZNF253, RICTOR, PYGO1, ING3, ZNF180, TAF1B, NUFIP2, ZDHHC21, KANSL1L, ALG6, HACE1, TMEM123, SCML2, ZNF254, CCNJ, BNIP3P17, CTD-2623N2.3, AP1S2, TRAPPC13, CBR4, TAF1A
